Organism: Xenopus tropicalis
Source: Gene Ontology annotations
Aspect: biological process
Evidence codes: IEA electronic annotation

Genes annotated directly (1):
- prox1 (prospero homeobox 1): acts upstream of or within, IEA

GO term: lens fiber cell morphogenesis
The process in which the structures of a lens fiber cell are generated and organized. This process occurs while the initially relatively unspecialized cell is acquiring the specialized features of a lens fiber cell. A lens fiber cell is any of the elongated, tightly packed cells that make up the bulk of the mature lens in a camera-type eye.
Identifier: GO:0070309
Synonyms: lens fiber cell morphogenesis during differentiation; lens fibre cell morphogenesis
Parent terms: is a cell morphogenesis; part of lens morphogenesis in camera-type eye; part of lens fiber cell development
